# ABarapappp

Organism: Caenorhabditis elegans
Source: Alliance of Genome Resources curated wild-type expression

embryonic cell

Genes expressed here (3):
- pha-4 (Defective pharyngeal development protein 4): (Nematoda Life Stage, in situ reporter) PMID:18587405
- egl-18 (Putative transcription factor egl-18): (Nematoda Life Stage, in situ reporter) PMID:11532911
- elt-6 (Transcription factor elt-6): (Nematoda Life Stage, in situ reporter) PMID:11532911

Identifier: WBbt:0006480
Parent terms: is a embryonic cell
